# cellular response to molecule of bacterial origin

Organism: Gallus gallus
Source: Gene Ontology annotations
Aspect: biological process
Evidence codes: IEA electronic annotation

Any process that results in a change in state or activity of a cell (in terms of movement, secretion, enzyme production, gene expression, etc.) as a result of a stimulus by molecules of bacterial origin such as peptides derived from bacterial flagellin.

Genes annotated directly (1):
- AHR1A (aryl hydrocarbon receptor 1 alpha): involved in, IEA

Further genes annotated to more specific terms (59):
- CASP7 (caspase 7)
- TNFAIP3 (TNF alpha induced protein 3)
- SHPK (sedoheptulokinase)
- TLR4 (toll like receptor 4)
- IL8L2 (interleukin 8 like 2)
- A0A8V0X7S8
- TNIP3 (TNFAIP3 interacting protein 3)
- NFKBIZ (NFKB inhibitor zeta)
- TLR16 (toll like receptor 16)
- IL18 (interleukin 18)
- JAK2 (Janus kinase 2)
- DAB2IP (DAB2 interacting protein)
- TNIP1 (TNFAIP3 interacting protein 1)
- AKAP8 (A-kinase anchor protein 8-like)
- SBNO2 (strawberry notch homolog 2)
- PDCD4 (programmed cell death 4)
- CDC73 (cell division cycle 73)
- LY96 (lymphocyte antigen 96)
- IL1B (interleukin 1, beta)
- NFKBIB (NFKB inhibitor beta)
- CXCL13L3 (C-X-C motif chemokine ligand 13-like 3)
- SCARB1 (scavenger receptor class B member 1)
- CD200 (CD200 molecule)
- CACTIN (cactin, spliceosome C complex subunit)
- NR1H3 (nuclear receptor subfamily 1 group H member 3)
- IRF5 (interferon regulatory factor 5)
- IL8L1 (interleukin 8-like 1)
- PTAFR (platelet activating factor receptor)
- CXCL13 (C-X-C motif chemokine ligand 13)
- VIM (vimentin)
- HMGB2 (high mobility group box 2)
- ARID5A (AT rich interactive domain 5A (MRF1-like))
- CD36 (CD36 molecule)
- TRAF6 (TNF receptor associated factor 6)
- RARA (retinoic acid receptor alpha)
- PAF1 (PAF1 homolog, Paf1/RNA polymerase II complex component)
- PPM1E (protein phosphatase, Mg2+/Mn2+ dependent 1E)
- IRAK2 (interleukin 1 receptor associated kinase 2)
- ACOD1 (aconitate decarboxylase 1)
- MAPK14 (mitogen-activated protein kinase 14)
- ZC3H12A (zinc finger CCCH-type containing 12A)
- RELA (RELA proto-oncogene, NF-kB subunit)
- STAP1 (signal transducing adaptor family member 1)
- TLR17 (toll like receptor 17)
- NR1D1 (nuclear receptor subfamily 1 group D member 1)
- CHMP5 (charged multivesicular body protein 5)
- CTR9 (CTR9 homolog, Paf1/RNA polymerase II complex component)
- TNIP2 (TNFAIP3 interacting protein 2)
- ACOD1L (aconitate decarboxylase 1-like)
- IL10 (interleukin 10)
- CD14 (CD14 molecule)
- NFKB1 (nuclear factor kappa B subunit 1)
- ANKRD1 (ankyrin repeat domain 1)
- PCASP1 (paracaspase 1)
- ADAM9 (ADAM metallopeptidase domain 9)
- CD180 (CD180 molecule)
- LOC419276 (bactericidal permeability-increasing protein-like)
- ABCA1 (ATP binding cassette subfamily A member 1)
- GFI1 (growth factor independent 1 transcriptional repressor)

Identifier: GO:0071219
Synonyms: cellular response to bacteria associated molecule; cellular response to bacterial associated molecule; cellular response to bacterium associated molecule
Parent terms: is a response to molecule of bacterial origin; is a cellular response to biotic stimulus
Child terms with annotated genes: cellular response to bacterial lipoprotein (3); cellular response to lipopolysaccharide (54); cellular response to lipoteichoic acid (1); cellular response to peptidoglycan (1)
